# pronephric nephron tubule development

Organism: Danio rerio
Source: ZFIN single-gene phenotypes, by affected structure or process
Aspect: biological process

The process whose specific outcome is the progression of a pronephric nephron tubule over time, from its formation to the mature structure. The pronephric nephron tubule is an epithelial tube that is part of the pronephric nephron and connects the filtration unit (glomerulus or glomus) of the pronephros to the pronephric duct.

Genes whose perturbation gives this phenotype (3):
- hnf1ba (HNF1 homeobox Ba): (decreased process quality) hnf1ba<hi1843Tg/hi1843Tg> ZDB-PUB-121205-20
- irx3b (iroquois homeobox 3b): (decreased process quality) TU + MO1-irx3b ZDB-PUB-121205-20
- sim1a (SIM bHLH transcription factor 1a): (process quality) TU + MO1-sim1a ZDB-PUB-141230-12

Further genes annotated to more specific terms (8):
efhc2, etv4, etv5a, fn1a, osr1, prkci, tmem260, wwtr1

Identifier: GO:0039020
Parent terms: is a nephron tubule development; part of pronephric nephron development
Child terms with annotated genes: pronephric proximal tubule development (5); pronephric distal tubule development (1); pronephric nephron tubule epithelial cell differentiation (2); pronephric nephron tubule morphogenesis (4)
